TG(24:1(15Z)/14:0/18:4(6Z,9Z,12Z,15Z))
Homo sapiens, Harmonizome dataset HMDB Metabolites of Enzymes

Link: http://www.hmdb.ca/metabolites/HMDB51927
Set type: metabolite
Association: protein-metabolite associations by manual literature curation
Measurement: association by literature curation

Genes (34):
- APOA1 (apolipoprotein A1)
- APOA4 (apolipoprotein A4)
- APOA5 (apolipoprotein A5)
- APOB (apolipoprotein B)
- APOC3 (apolipoprotein C3)
- APOE (apolipoprotein E)
- CD36 (CD36 molecule (CD36 blood group))
- CEL (carboxyl ester lipase)
- CES1 (carboxylesterase 1)
- CETP (cholesteryl ester transfer protein)
- CPT1A (carnitine palmitoyltransferase 1A)
- CPT1B (carnitine palmitoyltransferase 1B)
- CPT2 (carnitine palmitoyltransferase 2)
- DGAT1 (diacylglycerol O-acyltransferase 1)
- DGAT2 (diacylglycerol O-acyltransferase 2)
- LIPA (lipase A, lysosomal acid type)
- LIPC (lipase C, hepatic type)
- LIPE (lipase E, hormone sensitive type)
- LIPF (lipase F, gastric type)
- LIPG (lipase G, endothelial type)
- LPL (lipoprotein lipase)
- MGLL (monoglyceride lipase)
- MOGAT1 (monoacylglycerol O-acyltransferase 1)
- MOGAT2 (monoacylglycerol O-acyltransferase 2)
- MOGAT3 (monoacylglycerol O-acyltransferase 3)
- MTTP (microsomal triglyceride transfer protein)
- P4HB (prolyl 4-hydroxylase subunit beta)
- PLB1 (phospholipase B1)
- PNLIP (pancreatic lipase)
- PNLIPRP1 (pancreatic lipase related protein 1)
- PNLIPRP2 (pancreatic lipase related protein 2 (gene/pseudogene))
- PNPLA3 (patatin like domain 3, 1-acylglycerol-3-phosphate O-acyltransferase)
- PNPLA4 (patatin like domain 4, phospholipase and triacylglycerol lipase)
- SLC27A1 (solute carrier family 27 member 1)
